Organism: Mus musculus
Source: Gene Ontology annotations
Aspect: biological process
Evidence codes: IEA electronic annotation; IMP mutant phenotype; ISO sequence orthology; ISS sequence or structural similarity

Genes annotated directly (1):
- Alox5 (arachidonate 5-lipoxygenase): involved in, IMP PMID:31642348; ISS; IEA; ISO

GO term: leukotriene A4 biosynthetic process
The chemical reactions and pathways resulting in the formation of leukotriene A4.
Identifier: GO:1901753
Synonyms: eoxin A4 biosynthesis; leukotriene A4 anabolism; leukotriene A4 biosynthesis; leukotriene A4 formation; leukotriene A4 synthesis; LTA4 biosynthesis
Parent terms: is a leukotriene biosynthetic process; is a long-chain fatty acid biosynthetic process; is a ether biosynthetic process; is a fatty acid derivative biosynthetic process; is a leukotriene A4 metabolic process
